abnormal eye physiology
Homo sapiens, Harmonizome dataset HPO Gene-Disease Associations

A functional anomaly of the eye. (Human Phenotype Ontology, HP_0012373)

Link: http://compbio.charite.de/hpoweb/showterm?id=HP:0012373
Set type: phenotype
Association: gene-phenotype associations by mapping disease genes to disease phenotypes
Measurement: association by data aggregation

Genes (1254):
DOK7, BLOC1S3, TIMM8A, ATXN8OS, LIFR, B9D1, PLP1, KCNJ13, ZNF365, RLBP1, RASA1, CRX, PEX1, CTC1, DCTN1, WDR45, EARS2, TSPYL1, CAPN5, MAGEL2, SOX10, CRYAA, MT-TQ, ANKRD55, LIPH,
CANT1, RPGRIP1L, SERPINI1, EDNRA, KIF2A, ERCC2, TBX2, KCNJ11, OPN1MW, PHYH, AMPD2, CEP41, POLR1C, SETX, MVK, HEXA, GDF5, TCOF1, ACTG1, ZSWIM6, CYP1B1, TYK2, TWIST1, CACNA1A, CSPP1,
KIF11, STAC3, SYNJ1, VSX1, PLEC, RHO, CRYBA2, KIF1C, FAT4, ANKRD11, BCOR, GTF2I, KLHL7, CEP83, SH2B1, CPLANE1, IFT43, RAD21, TYR, NDUFAF2, HOXA13, TMEM98, ADAMTS17, IFT140, ADRA2B,
UROC1, ELP1, RAF1, ATM, KIF7, ERLIN2, NDUFAF3, EDNRB, BLOC1S6, COL2A1, IQCB1, OPTN, ADGRV1, LEMD3, RP9, IKBKG, ZEB2, TMEM138, FSCN2, PORCN, SH3BP2, PUS1, PHF6, MTRFR, XYLT1,
COLEC11, PITX2, NDUFV1, PTEN, ARVCF, DNM1L, WWOX, CD96, TENM3, IFT122, CRYGC, NIPAL4, FBN1, TCF4, FLVCR1, PEX5, CHRNA7, WDR19, EBP, MKKS, SMAD4, FXN, UBE3A, LMNB1, BLNK,
UBR1, AIPL1, TLR4, HESX1, FLII, CRBN, RNASEH2A, FRAS1, RMRP, FKBP14, RGR, TERT, DPM1, CHD7, TTC8, SULF1, TYROBP, DNAJC6, GPR143, ATOH7, DUSP6, ARID1A, SLX4, SLC33A1, SIX6,
CNGB3, AP4M1, MALT1, BCR, CLN6, PEX26, BBS1, NPHP3, MPC1, BCAP31, MED12, C9orf72, PAX6, TCF3, TUBB3, RAD50, NUBPL, CLN3, LRPPRC, ERF, FLRT3, NALCN, HLA-DQB1, MT-CO3, PCYT1A,
CHRNB1, NDRG1, PMP22, PIK3R5, ACOX1, GJA1, CYP4V2, BBS7, NELFA, PIEZO2, THOC6, NHLRC1, KDM6A, ERCC6, CTNS, ALX4, MSH6, TTN, SDHA, MPV17, GNPTAB, TSFM, POLH, UFD1, GATA2,
NMNAT1, PROC, NDN, IL17RD, LIMK1, TOPORS, CHL1, CLCN7, MYH3, RGS9, WAS, PRTN3, MFRP, ST14, NPC2, ACTA1, SLC45A2, POMT2, ATRX, FREM1, HSD17B10, EPHA2, EXOSC3, ASCL1, COL9A2,
TMEM216, COL9A3, EFNB1, CCDC22, TWIST2, SHH, ATP6V0A2, IMPDH1, CD247, PEX3, SPTBN2, KIFBP, WDR36, BMP4, COX20, XPA, PHOX2B, MOCS2, CLDN19, NEXMIF, ASPA, NAGA, SIL1, LAMP2, MMADHC,
IMPG2, ENG, ATXN8, HCRT, HTT, MSX2, FANCE, ACVRL1, MEFV, TGM1, BFSP2, OCA2, PROS1, MT-TH, FEZF1, UROS, PRDM5, ROR2, CTDP1, SLC4A4, IFT27, CRYBB3, DOCK6, PAX3, COL7A1,
PREPL, THPO, TULP1, EYS, MARS2, ALDH3A2, SACS, ADAMTS2, AIMP1, ORC1, NDP, TMEM237, NDUFB9, PEX13, DLAT, PIGN, SLC7A14, IL12B, SIM1, HDAC9, VAMP1, DPP6, FBLN5, SMC3, LPIN2,
NSDHL, ABHD5, FGFR2, SNAI2, ADA2, TCIRG1, ALX3, TUFM, CAV1, MT-ND2, SNRPN, EIF2B4, RBBP8, GUCA1A, COL18A1, HEXB, MT-ND1, NDUFA11, SLC16A2, AMMECR1, CA4, ATP2B3, TGFB1, OFD1, ZFP90,
EPHX1, GNAT1, CACNA1D, USB1, SUCLA2, SDHC, ZNF513, PLOD3, UBA1, HBB, MOCS1, TSPAN12, GRK1, FAM161A, TRPM1, PLA2G6, ADGRG1, RAG1, KANSL1, TCTN1, TACO1, CC2D2A, RAI1, GDF2, RPGRIP1,
PQBP1, IGLL1, SLC3A1, CEP57, BIRC3, IGF1, ROM1, PLG, DRD5, HLA-DPB1, CCBE1, TYRP1, MPZ, AP1S2, RNASEH2B, NHP2, USH1G, EGR2, CLN8, PEX14, ZNF423, SLC52A3, POLG, PDSS2, PEX16,
CREBBP, PRX, DHCR24, FKTN, PTCH1, PRPF4, GNAS, CTCF, COX6B1, GNPTG, CBS, ALS2, PRSS12, TWNK, GBA1, BBIP1, PLOD1, PIKFYVE, RAB3GAP1, PRKAR1A, STAMBP, FOXP1, BBS2, PIK3R2, RIT1,
ZBTB16, WT1, SZT2, POLR3B, LTBP2, SOS1, MC1R, SDHB, LRIT3, TRAF3IP2, TYMP, TUBGCP6, PRPF8, RDH12, ATIC, SLC39A4, CHRND, SC5D, KCTD7, EPG5, B3GLCT, TCF12, DPM2, ACADSB, SUMF1,
TACR3, PIK3CA, A2ML1, OPHN1, SEMA4A, PLCD1, ADAMTSL4, NDUFA1, ARSB, TUBB4A, ST3GAL5, ABCA12, TPP1, CNGA3, FANCC, AHI1, TNF, APOE, HLCS, IL23R, FANCL, ELP4, MOG, NDUFAF6, NOD2,
RNASEH2C, PEX12, DDOST, KIF21A, SCO2, ANO10, IL2RB, BEST1, COL5A1, FRMD7, PROK2, COX14, PSAP, LAMA1, AGRN, CERKL, ABHD12, ZDHHC9, SMARCE1, PEX10, PIGT, PSMB8, TTPA, FGFR1, COL4A5,
TH, FBXL4, PPT1, PIGL, MYOC, ATP10A, SPRY4, ITPR1, NR2E3, DHDDS, MT-TW, HPS3, RAB28, UGT1A1, CHMP1A, PCNA, NOTCH3, SFXN4, SLC24A5, PTPN11, ARID1B, CAMTA1, RAG2, SAT1, B4GALNT1,
AIRE, NEK2, SPATA7, NTF4, MGME1, ERCC8, ANK1, PPP2R2B, NSUN2, RECQL4, CBL, MT-TL1, RAX2, SDHD, IFIH1, SNX3, NBAS, CEP152, ELOVL5, HARS1, SPG7, KMT2D, RP1L1, SLC52A2, GLRB,
ESCO2, FGF17, MT-ND5, SALL4, NDUFS4, PGK1, DHODH, INPP5E, UBE3B, DDB2, CACNA1F, SMS, SLC6A8, GJC2, FANCA, PIK3R1, NPC1, DDHD2, CLP1, GALC, STUB1, NSD1, RBP3, HPS1, SLC2A1,
CDH3, CRB1, WDPCP, SRD5A3, SCN1A, POLR3A, TMEM67, OTX2, SIX1, FBXO7, MPL, TERC, DGUOK, CHAT, IER3IP1, TUBB2B, SOST, ATP8A2, SAG, CNNM4, PNPLA1, CDHR1, ALG3, ZNF592, FOXC2,
SOX3, RS1, MT-CO2, GNAT2, HSPG2, HERC2, TMCO1, KIZ, BBS9, KAT6B, ERMARD, MKS1, SMARCA4, SCP2, IDH3B, FKRP, CHRNG, DHCR7, MT-CO1, TBP, ATXN2, SEC23A, KDM5C, MID2, TBC1D7,
PTDSS1, PET100, MBD5, CLRN1, CNGB1, COL1A1, NDUFB3, LZTFL1, PKP1, CEP290, TBX1, FZD4, SH3TC2, TGFBR1, PRNP, ARL6, PRPF3, IGBP1, HARS2, MAF, NIPBL, SOX2, YAP1, COLQ, CRYBB1,
MT-ATP8, SF3B4, COL4A4, CPAP, EIF2B3, RET, SH3PXD2B, B3GALT6, SLC12A6, SLC29A3, TRAPPC11, NTRK1, AARS2, BBS4, MCOLN1, SKI, ERCC1, TBX4, LYST, PEPD, NOG, SELENON, MPST, PDE6C, WNT10A,
TAT, TBC1D24, COX15, SLC6A19, CACNB4, SLCO5A1, FOXL2, DLG3, MPLKIP, GFM1, CABP4, GJB3, SPRED1, ADAT3, GRIP1, TRPV4, MT-TS1, GUCY2D, TNFRSF11A, SPEG, TTC19, GCK, ADSL, PDGFRB, ERBB3,
FBN2, BRIP1, GNAQ, STAT4, ATR, HS6ST1, MTPAP, SLC39A5, PRPH2, RUBCN, ASXL1, MTR, MAPT, PIGA, LRP5, MSH2, RTEL1, PEX19, MECP2, MERTK, ALG11, TINF2, PRICKLE2, SLC9A6, ABCC8,
HMGB3, EIF2B1, TBCE, KRT71, TCTN2, LMNA, SATB2, LAMB2, SUFU, SEMA3E, MTM1, MTFMT, TRIM32, PHGDH, RAB40AL, ATP5F1A, WRAP53, TNFRSF1A, DIS3L2, KCNAB2, PDP1, RAPSN, MTRR, RFC2, ADAR,
SEPTIN9, CERS3, WASHC5, AP3B1, ATP1A3, NAA10, L2HGDH, DMPK, WDR81, NRL, CRYBA4, MAN2B1, COA5, XPC, ATP13A2, CD79B, SNIP1, CRYGD, EPM2A, PROKR2, FGF3, MAPK8IP3, ATXN7, COL9A1, GLIS3,
MAK, HSD17B4, DCHS1, NCF4, C12orf57, P2RY11, PRKCG, ZBTB20, VPS13B, INS, MEF2C, DARS2, CHST6, CACNA2D4, LETM1, ELN, RBCK1, ZFYVE26, IFT172, FGD1, ALMS1, CHST14, GCH1, MLH1, ZC4H2,
SLC19A3, WHRN, SMC1A, SLITRK6, TTI2, ANKH, B3GNT1, PCARE, WNT5A, SLC25A22, RPS6KA3, CHN1, RBM8A, RGS9BP, CTSD, SLC25A4, DOCK7, GMPPB, GDF6, TSEN34, TCTN3, NDUFS1, IDUA, PHOX2A, B3GALNT2,
TNFSF4, NCF2, TAF2, AAAS, SPG11, RD3, PYCR1, CCNQ, ALOXE3, RBPJ, AGK, EYA1, BTK, CYFIP1, BTD, SIX3, EIF2B5, NRXN1, FANCF, PAX2, COL4A1, UNC119, ATXN1, VPS13A, OCLN,
SLC17A5, AFG3L2, ARL2BP, PCDH15, MIR184, NDUFS2, DNA2, DDC, IGHM, DNM2, HDAC8, LPAR6, MT-ND4, NDUFA9, SALL1, MRE11, MUSK, SLC35A2, TGFB2, ARHGAP31, MT-TF, MMP1, FLNA, NPHP4, FANCD2,
SOBP, PRIMPOL, AP4E1, HLA-B, DBH, FTL, VLDLR, NT5C2, NDUFAF5, GP1BB, CRPPA, TSEN54, PITPNM3, SIX5, POLR1D, CHRNA1, PRPS1, RRM2B, HMX1, ACTB, EIF2B2, WDR35, MMACHC, CEP164, SAMHD1,
JAG1, FIG4, COX10, NF1, AHDC1, SAMD9, LCA5, GRN, GMPPA, ACADS, SNX10, PEX6, ZNF644, TGIF1, PDZD7, OPN1LW, RAB18, TBL2, SBF2, CA8, HCCS, TP63, SMARCB1, DARS1, KISS1R,
COQ2, CDH23, L1CAM, TEAD1, CFAP418, TFG, KCNC3, ARX, ELOVL4, NRAS, AMACR, ACSL4, PDE6B, VARS2, FGF8, NDUFAF4, SURF1, GTF2IRD1, ALDH5A1, CYBB, CNTN4, ADAM9, RNF216, GJA8, FGFR3,
MYO5A, SETBP1, ARL13B, NEU1, KRT74, FH, NDUFS7, STIM1, BUB1B, OPA3, LRBA, NOP56, PTPN22, RAB3GAP2, ATXN3, CD19, RIMS1, SLC2A10, NYX, TFAP2A, DPAGT1, RPS19, C1QTNF5, COMT, SCN8A,
GFPT1, RNASET2, HHAT, ROBO3, TGFBI, PDE6A, TFAP2B, COX7B, MT-TK, CLN5, LIG4, POC1B, KCNE5, POMK, WIPF1, C4A, KCNV2, POMGNT2, FARS2, TNFRSF13B, NDUFV2, CFH, BRCA2, INVS, COL4A3,
DCX, GBA2, NDUFA10, PABPN1, GABRD, ATRIP, HSD3B7, IL12RB2, LARS2, LRP2, LRAT, GRM1, PDE6H, CHCHD10, GJB1, ERCC4, PXDN, NDUFS6, EMX2, CHM, PDHX, HRAS, KERA, NDUFAF1, POLG2,
PALB2, ACO2, NPHP1, SLC19A2, PROM1, MAP2K2, POMGNT1, B3GAT3, RAD51C, ABCB7, CYBA, RB1, DKC1, EEF2, PEX2, MLX, GUCA1B, DCN, GRM6, TUB, MBTPS2, ICOS, CASK, GJB2, DPYD,
ASAH1, CISD2, RNU4ATAC, ANOS1, TTBK2, FANCB, BUB1, ACVR1, PEX11B, NME1, TPM2, SLC38A8, VHL, NDUFS3, BEAN1, EVC2, CNTN2, NHS, BBS12, POLA1, SRCAP, CNGA1, OPN1SW, POMT1, CHRDL1,
CDKL5, LARGE1, COG8, PEX7, OCRL, NDUFA2, NUP62, KLLN, FGF14, TP53, EVC, FGF10, SPAST, CLDN16, YARS2, MAPK1, WFS1, LRP4, MITF, SCN4A, USH2A, CTSH, NLRP3, HSPD1, ALG13,
KCND3, IDS, ALG6, BBS5, LRMDA, SLCO2A1, CHRNE, TET2, SPR, ZFHX4, TBC1D20, TREX1, CYB5R3, COL11A1, NOTCH2, ABCC6, COG4, GDF3, PDE6D, IMPG1, EOGT, GATA3, LRRC8A, FMR1, PRRT2,
ALG2, ASNS, PMS2, FAS, COL3A1, SHOC2, HOXB1, DST, BRAF, MASP1, BUB3, COL11A2, MFSD8, TPM3, OAT, HPGD, SLC25A1, FOXRED1, GAN, SNRNP200, FASTKD2, KRT5, FA2H, IL10, MFN2,
GK, KRT14, CRYBB2, PRCD, PRPF31, LMX1B, FANCM, BCS1L, ATP1A2, UCHL1, FERMT1, EZH2, GCDH, CLPP, FANCG, JAK2, CD79A, NFIX, MT-TE, EFEMP2, PNPLA6, PDHA1, NR2F1, HOXA1, HIRA,
SCN9A, CLCN2, BIN1, ADAMTS10, SOX11, TMEM126A, FANCI, TGFBR2, SH2B3, RPE65, DNASE1L3, SHANK3, FOXC1, ABCD1, MT-ND6, GJB4, SYT14, PTCH2, GM2A, ALOX12B, FAM111A, CLIP2, APTX, ERCC5, MT-TS2,
GPR179, COL5A2, SEMA3A, KMT2A, NF2, ALDH7A1, NOTCH1, RXYLT1, IRX5, TRIM37, CIB2, ABCA1, ABCA4, BDNF, PRDM16, RP2, SMARCAL1, SNAP29, NOP10, SLC4A11, TNFSF11, RYR1, ATN1, SDCCAG8, VCAN,
ADAM17, CRKL, MTTP, GJB6, NSD2, STXBP1, MAMLD1, C19orf12, CA2, MAP2K1, PRPF6, P3H2, KCNA1, NSMF, NCF1, TMEM231, BBS10, CALR, PDYN, PMM2, CTLA4, MYO7A, OPA1, BAZ1B, NDUFA12,
RBP4, MYH8, PCNT, LBR, FREM2, RPGR, TREM2, AKT1, TNXB, MT-CYB, PTPN2, RP1, ZNF469, PAX1, ALDH18A1, RDH5, ANTXR1, TACSTD2, ALDOA, ATXN10, ATCAY, HLA-DRB1, USH1C, WDR11, PDE6G,
IL2RA, NDUFS8, KRAS, TTR
